DNA-directed DNA polymerase activity
Xenopus tropicalis, Gene Ontology annotations

Catalysis of the reaction: deoxynucleoside triphosphate + DNA(n) = diphosphate + DNA(n+1); DNA-template-directed extension of the 3'-end of a DNA strand by one nucleotide at a time.

Identifier: GO:0003887
Parent terms: is a DNA polymerase activity
Aspect: molecular function
Evidence codes: IBA biological aspect of ancestor; IEA electronic annotation

Genes annotated directly (1):
- pold3 (polymerase (DNA-directed), delta 3, accessory subunit): contributes to, IBA

Genes annotated directly: enables, IEA; IBA (14):
- pola1 (polymerase (DNA directed), alpha 1, catalytic subunit)
- polb (polymerase (DNA directed), beta)
- pold1 (polymerase (DNA directed), delta 1, catalytic subunit)
- pole (polymerase (DNA directed), epsilon, catalytic subunit)
- polg (polymerase (DNA) gamma, catalytic subunit)
- polh (polymerase (DNA directed), eta)
- poli (polymerase (DNA directed) iota)
- polk (polymerase (DNA directed) kappa)
- poll (polymerase (DNA) lambda)
- polm (DNA polymerase mu)
- poln (polymerase (DNA directed) nu)
- polq (polymerase (DNA directed), theta)
- rev1 (REV1, DNA directed polymerase)
- rev3l (REV3 like, DNA directed polymerase zeta catalytic subunit)

Genes annotated directly: enables, IEA (6):
dntt LOC105945465 LOC116408836 LOC116409665 LOC116409826 primpol
